# DNA synthesis involved in mitotic DNA replication

Organism: Rattus norvegicus
Source: Gene Ontology annotations
Aspect: biological process
Evidence codes: IMP mutant phenotype; ISO sequence orthology

Any DNA biosynthetic process that is involved in mitotic DNA replication.

Genes annotated directly (2):
- Tk1 (thymidine kinase 1): involved in, ISO
- Cdk2 (cyclin dependent kinase 2): involved in, IMP PMID:15696186

Identifier: GO:1904860
Synonyms: DNA anabolism involved in DNA replication involved in S phase involved in mitotic cell cycle; DNA anabolism involved in DNA replication involved in S-phase involved in mitotic cell cycle; DNA anabolism involved in mitotic cell cycle DNA replication; DNA anabolism involved in mitotic DNA replication; DNA anabolism involved in mitotic nuclear cell cycle DNA replication; DNA biosynthesis involved in DNA replication involved in S phase involved in mitotic cell cycle
Parent terms: is a DNA synthesis involved in DNA replication; is a mitotic cell cycle process; part of mitotic DNA replication
